Organism: Macaca mulatta
Source: Gene Ontology annotations
Aspect: biological process
Evidence codes: IEA electronic annotation

Genes annotated directly (1):
- ACOX1 (acyl-CoA oxidase 1): involved in, IEA

GO term: very long-chain fatty acid beta-oxidation
A fatty acid beta-oxidation pathway acting on a very long-chain fatty acid. A very long-chain fatty acid has an aliphatic tail containing more than 22 carbons. The partway stars with the conversion of an acyl-CoA to a trans-2-enoyl-CoA, catalyzed by acyl-CoA oxidase; the electrons removed by oxidation pass directly to oxygen and produce hydrogen peroxide, which is cleaved by peroxisomal catalases. Fatty acid beta-oxidation begins with the addition of coenzyme A to a fatty acid, and ends when only two or three carbons remain (as acetyl-CoA or propionyl-CoA respectively).
Identifier: GO:0140493
Parent terms: is a very long-chain fatty acid catabolic process
